Organism: Homo sapiens
Source: miEAA, miRWalk GO mature

microRNAs (63):
- hsa-miR-29c-3p
- hsa-miR-34a-5p
- hsa-miR-17-5p
- hsa-miR-147a
- hsa-miR-503-5p
- hsa-miR-205-5p
- hsa-miR-143-3p
- hsa-miR-373-3p
- hsa-miR-195-5p
- hsa-miR-378a-3p
- hsa-miR-34b-3p
- hsa-let-7c-5p
- hsa-miR-9-5p
- hsa-miR-106b-5p
- hsa-miR-126-3p
- hsa-miR-99a-5p
- hsa-miR-181a-5p
- hsa-let-7b-5p
- hsa-miR-26b-5p
- hsa-miR-21-5p
- hsa-miR-149-5p
- hsa-miR-504-5p
- hsa-miR-106a-5p
- hsa-miR-744-5p
- hsa-miR-125a-5p
- hsa-miR-137-3p
- hsa-miR-520h
- hsa-miR-520g-3p
- hsa-miR-145-5p
- hsa-miR-16-5p
- hsa-miR-615-3p
- hsa-miR-107
- hsa-miR-101-3p
- hsa-miR-330-3p
- hsa-let-7a-5p
- hsa-miR-424-5p
- hsa-miR-652-3p
- hsa-miR-372-3p
- hsa-miR-134-5p
- hsa-miR-3934-5p
- hsa-miR-335-5p
- hsa-miR-200b-3p
- hsa-miR-200c-3p
- hsa-miR-34b-5p
- hsa-miR-29b-3p
- hsa-miR-140-5p
- hsa-miR-133a-3p
- hsa-miR-383-5p
- hsa-miR-128-3p
- hsa-miR-124-3p
- hsa-miR-1908-5p
- hsa-miR-93-5p
- hsa-miR-15b-5p
- hsa-miR-320a-3p
- hsa-miR-296-3p
- hsa-miR-20a-5p
- hsa-miR-100-5p
- hsa-miR-132-3p
- hsa-miR-302d-3p
- hsa-miR-20b-5p
- hsa-miR-361-5p
- hsa-miR-15a-5p
- hsa-miR-150-5p

microRNA set: GO0090050 positive regulation of cell migration involved in sprouting angiogenesis
